Gene set: Chronic Superficial Gastritis
Species: Homo sapiens
Database: Harmonizome dataset DisGeNET Gene-Disease Associations
Link: https://www.disgenet.org/browser/0/1/0/C0348893
Set type: disease
Association: gene-disease associations curated from genetic association studies
Measurement: genetic association by data aggregation from genome-wide association and other genetic association studies

Genes (23):
- HDAC6 (histone deacetylase 6)
- TFF1 (trefoil factor 1)
- MMP25 (matrix metallopeptidase 25)
- TFF2 (trefoil factor 2)
- PIAS3 (protein inhibitor of activated STAT 3)
- HLA-DRB1 (major histocompatibility complex, class II, DR beta 1)
- PTGS2 (prostaglandin-endoperoxide synthase 2)
- RBM45 (RNA binding motif protein 45)
- SATB1 (SATB homeobox 1)
- TERT (telomerase reverse transcriptase)
- CCL2 (C-C motif chemokine ligand 2)
- IL11 (interleukin 11)
- ODC1 (ornithine decarboxylase 1)
- AHR (aryl hydrocarbon receptor)
- MZF1 (myeloid zinc finger 1)
- ERCC8 (ERCC excision repair 8, CSA ubiquitin ligase complex subunit)
- MT-CO2 (mitochondrially encoded cytochrome c oxidase II)
- CD68 (CD68 molecule)
- LEP (leptin)
- VTCN1 (V-set domain containing T cell activation inhibitor 1)
- STAT3 (signal transducer and activator of transcription 3)
- PGC (progastricsin)
- HLA-DQA1 (major histocompatibility complex, class II, DQ alpha 1)
